Organism: Rattus norvegicus
Source: Enrichr library MoTrPAC 2023
Set type: genes responding to endurance training in rat tissues
Resource: https://motrpac-data.org/

Up-regulated or higher (8):
- AABR07024139.1
- Dcun1d2 (defective in cullin neddylation 1 domain containing 2)
- LOC100362366 (40S ribosomal protein S17-like)
- mt-Nd1 (NADH dehydrogenase 1, mitochondrial)
- mt-Nd6 (NADH dehydrogenase 6, mitochondrial)
- Myl6 (myosin light chain 6)
- Pak2 (p21 (RAC1) activated kinase 2)
- Rab25 (RAB25, member RAS oncogene family)

Down-regulated or lower (8):
Bpnt2, Erbb3, Ddx3, Slc36a4, St6galnac4, Rnf113a1, Hoxa3, Zyg11b

Gene set: T59-Kidney Female 2W
